deoxyhypusine synthase activity
Sus scrofa, Gene Ontology annotations

Catalysis of the reaction: [eIF5A-precursor]-lysine + spermidine = [eIF5A-precursor]-deoxyhypusine + propane-1,3-diamine. Four sub-reactions have been identified,in which the intermediates remain tightly associated with the enzyme: spermidine + NAD+ = dehydrospermidine + NADH; dehydrospermidine + [enzyme]-lysine = N-(4-aminobutylidene)-[enzyme]-lysine + propane-1,3-diamine; N-(4-aminobutylidene)-[enzyme]-lysine + [eIF5A-precursor]-lysine = N-(4-aminobutylidene)-[eIF5A-precursor]-lysine + [enzyme]-lysine; N-(4-aminobutylidene)-[eIF5A-precursor]-lysine + NADH + H+ = [eIF5A-precursor]-deoxyhypusine + NAD+.

Identifier: GO:0034038
Parent terms: is a transferase activity, transferring alkyl or aryl (other than methyl) groups
Aspect: molecular function
Evidence codes: IBA biological aspect of ancestor; IEA electronic annotation

Genes annotated directly (1):
- DHPS (deoxyhypusine synthase): enables, IEA; IBA
